Therapeutic Target Database, clinical trial target

Drugs by highest clinical status
Phase 1: GNE Lipoplex (inhibitor)

Function: Regulates and initiates biosynthesis of N- acetylneuraminic acid (NeuAc), a precursor of sialic acids. Plays an essential role in early development. Required for normal sialylation in hematopoietic cells. Sialylation is implicated in cell adhesion, signal transduction, tumorigenicity and metastatic behavior of malignant cells. {ECO:0000250, ECO:0000269|PubMed:10334995}.
Class: Kinase
Synonyms: UDPGlcNAc2epimerase/ManAc kinase; GNE; Bifunctional UDPNacetylglucosamine 2epimerase/Nacetylmannosamine kinase
Gene: GNE
Target: N-acetylmannosamine kinase (GNE)
